Organism: Homo sapiens
Source: Harmonizome

mannose-phosphate guanylyltransferase activity: GMPPB
  Catalysis of the transfer of a phosphate group from GTP or GDP to a mannose molecule. (Gene Ontology, GO_0008905)
leukotriene b4 receptor activity: LTB4R, LTB4R2
  Combining with leukotriene B4, LTB4, to initiate a change in cell activity. Leukotriene B4 is also known as (6Z, 8E, 10E, 14Z)-(5S, 12R)-5,12-dihydroxyicosa-6,8,10,14-tetraen-1-oate. (Gene Ontology, GO_0001632)
hormone-sensitive lipase activity: LIPE
  Catalysis of the reactions: diacylglycerol + H2O = monoacylglycerol + a carboxylate; triacylglycerol + H2O = diacylglycerol + a carboxylate; and monoacylglycerol + H2O = glycerol + a carboxylate. (Gene Ontology, GO_0033878)
inositol diphosphate tetrakisphosphate diphosphatase activity: NUDT10, NUDT11, NUDT3, NUDT4
  Catalysis of the reaction: inositol diphosphate tetrakisphosphate + H2O = inositol 1,3,4,5,6-pentakisphosphate + phosphate. (Gene Ontology, GO_0052840)
carboxyl- or carbamoyltransferase activity: CAD, OTC
  Catalysis of the transfer of a carboxyl- or carbamoyl group from one compound (donor) to another (acceptor). (Gene Ontology, GO_0016743)
aryl hydrocarbon receptor activity: ARNT
  Combining with an aryl hydrocarbon and transmitting the signal to initiate a change in cell activity. The aryl hydrocarbon receptor is a ligand-activated transcription factor which translocates to the nucleus to activate transcription upon ligand-binding. (Gene Ontology, GO_0004874)
deoxyribonuclease ii activity: DNASE2, DNASE2B
  Catalysis of the endonucleolytic cleavage of DNA to 3'-phosphodinucleotide and 3'-phosphooligonucleotide end products. (Gene Ontology, GO_0004531)
cyclic-gmp-amp synthase activity: CGAS
  Catalysis of the reaction: ATP + GTP = 2 diphosphate + cyclic GMP-AMP. (Gene Ontology, GO_0061501)
bile-salt sulfotransferase activity: SULT2A1
  Catalysis of the reaction: 3'-phosphoadenosine 5'-phosphosulfate + taurolithocholate = adenosine 3',5'-bisphosphate + taurolithocholate sulfate. (Gene Ontology, GO_0047704)
nadph:quinone reductase activity: ADH4, CRYZ, CRYZL1, TP53I3
  Catalysis of the reaction: NADPH + H+ + quinone = NADP+ + semiquinone. (Gene Ontology, GO_0003960)
beta-galactoside alpha-2,3-sialyltransferase activity: ST3GAL6
  Catalysis of the transfer of sialyl residues alpha-2,3-linked to a beta galactosyl residue on the donor to form an alpha-2,3 linkage to a terminal beta galactosyl residue on the acceptor. (Gene Ontology, GO_0052798)
alcohol sulfotransferase activity: SULT1C3, SULT2B1
  Catalysis of the reaction: 3'-phosphoadenosine 5'-phosphosulfate + an alcohol = adenosine 3',5'-bisphosphate + an alkyl sulfate. (Gene Ontology, GO_0004027)
cholestenone 5-alpha-reductase activity: SRD5A1, SRD5A2, SRD5A3
  Catalysis of the reaction: 5alpha-cholestan-3-one + NADP(+) = cholest-4-en-3-one + H(+) + NADPH. (Gene Ontology, GO_0047751)
beta-galactosidase activity: GBA3, GLB1, GLB1L, GLB1L2, GLB1L3
  Catalysis of the hydrolysis of terminal, non-reducing beta-D-galactose residues in beta-D-galactosides. (Gene Ontology, GO_0004565)
c-acetyltransferase activity: ACAT1, ACAT2, GCAT, HADHA
  Catalysis of the transfer of an acetyl group to a carbon atom on the acceptor molecule. (Gene Ontology, GO_0016453)
methionine adenosyltransferase activity: MAT1A, MAT2A
  Catalysis of the reaction: ATP + L-methionine + H2O = phosphate + diphosphate + S-adenosyl-L-methionine. (Gene Ontology, GO_0004478)
methylmalonyl-coa decarboxylase activity: ECHDC1
  Catalysis of the reaction: (S)-2-methyl-3-oxopropanoyl-CoA = propanoyl-CoA + CO2. (Gene Ontology, GO_0004492)
sedoheptulose-7-phosphate:d-glyceraldehyde-3-phosphate glyceronetransferase activity: TALDO1
  Catalysis of the reaction: sedoheptulose 7-phosphate + D-glyceraldehyde 3-phosphate = D-erythrose 4-phosphate + D-fructose 6-phosphate. (Gene Ontology, GO_0004801)
oncostatin-m receptor binding: OSM
  Interacting selectively and non-covalently with the oncostatin-M receptor. (Gene Ontology, GO_0005147)
dihydrolipoyllysine-residue succinyltransferase activity: DLST
  Catalysis of the reaction: succinyl-CoA + dihydrolipoamide = CoA + S-succinyldihydrolipoamide. (Gene Ontology, GO_0004149)
palmitoyl-(protein) hydrolase activity: LYPLA1, PPT1, PPT2
  Catalysis of the reaction: palmitoyl-protein + H2O = palmitate + protein. (Gene Ontology, GO_0008474)
vitamin-k-epoxide reductase (warfarin-sensitive) activity: CYP4F12, CYP4F2, VKORC1, VKORC1L1
  Catalysis of the reaction: 2-methyl-3-phytyl-1,4-naphthoquinone + oxidized dithiothreitol + H2O = 2,3-epoxy-2,3-dihydro-2-methyl-3-phytyl-1,4-naphthoquinone + 1,4-dithiothreitol. (Gene Ontology, GO_0047057)
methylthioribulose 1-phosphate dehydratase activity: APIP
  Catalysis of the reaction: S-methyl-5-thio-D-ribulose 1-phosphate = 5-(methylthio)-2,3-dioxopentyl phosphate + H(2)O. (Gene Ontology, GO_0046570)
growth hormone-releasing hormone activity: GHRH, GHRL
  The action characteristic of growth hormone-releasing hormone, any of a family of peptide hormones that act on the anterior pituitary to stimulate the secretion of growth hormone and exert a trophic effect on the gland. (Gene Ontology, GO_0016608)
gamma-butyrobetaine dioxygenase activity: BBOX1
  Catalysis of the reaction: 2-oxoglutarate + 4-(trimethylammonio)butanoate + O(2) = carnitine + CO(2) + succinate. (Gene Ontology, GO_0008336)
thromboxane receptor activity: TBXA2R
  Combining with a thromboxane (TXA) to initiate a change in cell activity. (Gene Ontology, GO_0004960)
pseudouridylate synthase activity: PUS1
  Catalysis of the reaction: D-ribose 5-phosphate + uracil = H(2)O + pseudouridine 5'-phosphate. (Gene Ontology, GO_0004730)
kainate selective glutamate receptor activity: GRIK1, GRIK2, GRIK3, GRIK4, GRIK5
  An ionotropic glutamate receptor activity that exhibits fast gating by glutamate, acts by opening a cation channel permeable to sodium and potassium, and for which kainate is an agonist. (Gene Ontology, GO_0015277)
gpi-anchor transamidase activity: GPAA1, PIGK, PIGS, PIGT, PIGU
  Catalysis of the formation of the linkage between a protein and a glycosylphosphatidylinositol anchor. The reaction probably occurs by subjecting a peptide bond to nucleophilic attack by the amino group of ethanolamine-GPI, transferring the protein from a signal peptide to the GPI anchor. (Gene Ontology, GO_0003923)
substance p receptor activity: TACR1
  Combining with substance P, the peptide Arg-Pro-Lys-Pro-Gln-Gln-Phe-Phe-Gly-Leu-Met, to initiate a change in cell activity. (Gene Ontology, GO_0016496)

Collection: GO Molecular Function Annotations 2015
